Phenotype: Hypochloremic metabolic alkalosis
Species: Homo sapiens
Database: Human Phenotype Ontology gene annotations
Identifier: HP:0005977
Parent terms: is a Alkalosis
Child terms with annotated genes: Hypokalemic hypochloremic metabolic alkalosis (3)

Genes with this phenotype in their diseases (1):
- SARS2 (seryl-tRNA synthetase 2, mitochondrial): hyperuricemia-pulmonary hypertension-renal failure-alkalosis syndrome (OMIM:613845, 3/3)

Further genes annotated to more specific terms (3):
- BSND (barttin CLCNK type accessory subunit beta)
- CLCNKA (chloride voltage-gated channel Ka)
- CLCNKB (chloride voltage-gated channel Kb)
